Organism: Saccharomyces cerevisiae
Source: YeastEnrichr library PPI Hubs BioGRID 2018
Set type: interaction partners of the named gene

Genes (361):
YOL103W-A, YKR041W, YHR214C-C, SKP1, NUP188, QCR8, YKR045C, YBR090C, FRT2, RIO1, YDR239C, CDC13, ORA1, CTI6, SPT16, ARC1, APM2, PDC5, UTP7, ELM1, MTW1, ATG23, ADH4, ATG27, DUN1,
RDS2, FOL2, DRE2, DUS1, HYP2, ECM3, POR1, PST2, THI22, POL4, VPS34, TPD3, ELF1, PRM10, RLI1, RPA34, CCR4, SVF1, UBP7, THO2, STB3, SIS1, SEC2, PRP6, NEJ1,
YPK3, RPA43, AAC3, YLR257W, YAP3, LYS1, NPA3, BMH2, LRP1, NBP35, YPR158C-C, SET4, ABP140, SAH1, YER079W, RRN6, RVB1, RSP5, CMS1, PTR3, YGR130C, YNL054W-A, IVY1, HBT1, CLB1,
ATG9, HAP1, RIM8, BUL1, LAF1, RIM4, YGR038C-A, AAD4, NTR2, GUS1, NUP53, SEC24, GSP1, ATG8, EDE1, VPS55, ILV5, MGA1, MDR1, SSF2, NSP1, SEC63, TDA3, YAL037W, BDF2,
NAB3, ARE2, ESBP6, ALY2, CNS1, MSS4, SEC23, BIR1, FIP1, ALR1, NAM7, MDG1, SPC42, CWC24, CRN1, SKT5, MEX67, STE50, YPT53, CMR3, BIK1, PFK26, RTR1, SES1, HCA4,
PYC2, IRC4, YHR112C, CYS4, SRP1, APN1, RIO2, TIF2, IWR1, PSG1, TEF2, THI21, BUD14, VHR2, GCD1, OYE3, CCW22, YNG2, CAB5, GTT3, SRP40, DGR2, HSP82, AIM3, YCK2,
UBA1, VHS3, RNH70, SNQ2, RRP5, PRP24, SPO13, LHP1, NUP170, OSH2, CDC11, SCT1, NOB1, USB1, DPC29, PPH22, CFT1, KRS1, SMY1, SSD1, MIG2, MDM36, ATG18, YNL165W, YRR1,
YLR030W, LSB3, UBP10, YNL284C-A, FPS1, BUD21, DOT1, BIT2, CMK1, DRS1, ENT5, APP1, YAT2, HSH155, AQY3, YLR410W-A, LRS4, YBL055C, MAP1, CWC25, YER034W, JJJ1, UBX5, VPS30, CAR2,
BUD4, TYE7, STP3, GYP1, GCR2, IRC5, PBP4, RDI1, MSB3, LEO1, JIP5, YCK3, NUP159, STE4, MPC54, PHO4, VIP1, MFT1, YPR137C-A, TOS4, APC1, SEC13, ATG21, AVT3, DMA2,
HEK2, IES5, YLR125W, AVO1, YGR111W, ERB1, YOR1, SCD6, NAP1, NSR1, BUD27, SLX5, RGC1, UTP25, BUG1, NUP82, PRC1, YPR158W-A, ORM2, HIF1, NOP53, YML045W-A, SSC1, NBA1, IST2,
LAA1, YGR026W, YPT11, YML096W, TOM71, AIM21, CDH1, SSN8, PTA1, SLA1, SAS10, MST27, LEU3, FAP7, ADH2, RPT6, MBR1, ATP4, GTO1, RPS26B, DDR48, OTU2, NVJ2, GZF3, MIL1,
SHE3, TES1, HAS1, DBP9, PAH1, YSH1, CRZ1, YDR034C-C, PDE1, MRPS35, YPL257W-A, MCM4, RTK1, DIA1, ADD37, LCP5, MIH1, TIF5, CDC55, KXD1, BCY1, LIN1, ARP8, AVT1, MSK1,
TRZ1, TFC6, SIP5, SPO21, HRP1, ISF1, PDR5, OYE2, TPK3, NUP192, RPN2, CCT6, DED1, VPS21, SSY1, NIC96, PHB2, OSH3, SOL2, CUE5, RCM1, SOD1, SNO2, RRP15, WHI5,
NAB2, YOL153C, PHO90, RPL40B, LFT1, PGA2, GND1, SKA1, YGR126W, PPH21, HCR1, NCL1, HAC1, SUB1, BUD3, SKO1, CHA4, UBP6, MIA40, RCI37, RPO21, YGR027W-A, GPD2, PDS1, AKR1,
DAL82, YPL071C, AMD1, YAP1, TPK2, PMA1, GLO3, URN1, AHP1, ALR2, DOT5

Gene list: YCK1
